# cell morphogenesis

Organism: Sus scrofa
Source: Gene Ontology annotations
Aspect: biological process
Evidence codes: IBA biological aspect of ancestor; IEA electronic annotation; ISS sequence or structural similarity

The developmental process in which the size or shape of a cell is generated and organized.

Genes annotated directly (7):
- ARHGEF2 (Rho/Rac guanine nucleotide exchange factor 2): involved in, IEA; ISS
- FRY (FRY microtubule binding protein): involved in, IEA; IBA
- LRATD1 (LRAT domain containing 1): involved in, IBA; IEA
- MED1 (mediator complex subunit 1): involved in, ISS; IEA
- RHOA (ras homolog family member A): involved in, ISS
- SHROOM1 (shroom family member 1): involved in, IBA; IEA
- TGFB2 (transforming growth factor beta 2): involved in, ISS

Genes annotated directly: involved in, IBA (21):
CYFIP2, CDH13, CDH19, CDH10, CDH7, CDH24, CDH20, CDH2, CDH3, CDH4, CDH5, CDH18, CDH17, CDH22, CDH9, CDH6, CDH11, CDH15, CDH12, CAP1, CAP2

Genes annotated directly: involved in, IEA (16):
A0A286ZWZ6, CLU, FRYL, GREM1, ITPR1, LOC102166104, LST1, MSX1, MYH9, NFIA, NOTCH3, NOX4, PTPRO, SSH1, VDR, WNT3

Further genes annotated to more specific terms (278):
OTX2, ACTE1, ZNF365, B4GALT5, NTN4, KLK8, CNTN6, SCN11A, ARHGEF25, SEMA3F, ADAM7, C5H12orf57, ROBO1, DSCAML1, NRP2, CTTN, NFASC, SEMA3C, SDC2, EFNA2, NTNG2, RAC3, DCLK1, CTNND2, TENM3,
SEMA4C, CDK5R2, EFNA3, CLEC1B, LAMC3, PAFAH1B1, SLITRK3, NBEAL2, PPP1R12A, RAB3A, SPTBN4, MAP1A, NEO1, ECE1, LUZP1, SNX1, APP, SLITRK5, TUBB1, SEMA5B, WHRN, NRP1, EPHB3, POF1B, VEGFA,
CELSR3, SEMA6B, USP9X, VSIG1, TSC22D4, EDN1, AMOTL2, PLXNA1, NTNG1, SLITRK1, TPM4, EPHA7, ARK2C, VPS54, CNTN5, CDHR1, STK11, LAMB3, PAPLN, FZD3, CHRNA7, ISL2, AFG3L2, MYOT, MAPK8IP2,
SLIT2, TAOK2, ACTBL2, SMO, CNTNAP1, SLITRK6, CDKL3, MAP1S, GDNF, EFNA5, SHANK1, ROBO2, COL18A1, MYO3B, CDC25C, DAG1, RYK, PPP1R8, SEMA4G, PLXNB1, WNT7A, LAMA1, APLP2, BDNF, SEMA3A,
ATF4, LRRK2, BTBD3, NPR2, NYAP2, CHL1, BMP7, NCAM1, LAMB1, TENM1, CCK, BOC, EDN2, ACTL8, SEMA3G, B4GALT6, ITGB1, ULK1, KIF5C, CFAP418, TUNAR, BIN3, MEF2C, NEXN, RAB25,
PTPRV, ANKRD27, NEFH, IMPACT, NYAP1, CNTN4, DOCK10, LGI1, A0A286ZKY5, VANGL2, KIF20B, EPHA6, CPNE1, MEGF9, RIC1, LAMA5, DCC, PLXNA4, SLITRK4, FOXB1, SEMA4A, LAMC1, LLPH, TMEM106B, CCDC88C,
NTRK1, EPHB1, ARHGAP35, CSF1R, SOD1, TRIO, EFNB2, USP33, NGF, EPHB6, DBNL, UNK, MEF2A, UNC5D, TRIM46, CDC42, NTN5, NRN1, KIFBP, MYO16, SHTN1, ABITRAM, NTF4, CXCL12, PLXNA3,
ROBO3, HMCN2, NRCAM, PROX1, SRGAP2, TENM2, MDK, SEMA4B, L1CAM, APLP1, TBCD, CNTN1, SLIT3, CTNNB1, DSCAM, SGK1, MAP2, PLS1, EFNA4, CSPG5, PPP1R12C, ZDHHC17, RSL1D1, BRSK2, SEMA3D,
SSNA1, NFIB, PTPRJ, EPHB2, UNC5C, SEMA5A, RB1, TMEM108, PACSIN1, MAP1B, DOCK7, LAMB2, SIPA1L3, PTK7, SEMA3B, EPHA2, ZFPM1, LHX1, CDK5R1, NTF3, NTN3, NELL2, FLRT3, PRICKLE1, DAB2IP,
GATA1, ADAM17, NPTX1, UNC5B, SLITRK2, MAP6, CLRN2, SZT2, LRP2, EPHA10, MPL, EPHA4, TENM4, BRSK1, SEMA6A, LAMB4, EFNB1, NRN1L, MYO9B, MYCBP2, DRAXIN, SPG11, SEMA4D, SLIT1, WNT5A,
EFNA1, EDNRA, CHN1, MPIG6B, PTPRM, C9orf72, SEMA3E, VASP, EPHA8, EVL, PLPPR4, CYFIP1, PROX2, SPAST, EPHA5, ISL1, MET, PTN, ACTB, ULK2, LAMC2, FLRT1, TUBB3, SEMA7A, LAMA2,
ATP9A, SPINT2, NTN1

Identifier: GO:0000902
Synonyms: cellular morphogenesis
Parent terms: is a anatomical structure morphogenesis
Child terms with annotated genes: epithelial cell morphogenesis (12); unidimensional cell growth (2); platelet morphogenesis (11); cell morphogenesis involved in neuron differentiation (211); cell projection morphogenesis (244); establishment of bipolar cell polarity involved in cell morphogenesis (1); lens fiber cell morphogenesis (4)
